LncRNA-SRA1
Homo sapiens, LncTarD

Positively regulated targets (1):
- EIF4E-BP1: Endometrial cancer, interact with protein, cell proliferation(+);cell migration(+);cell invasion(+); PMID 31892849

Negatively regulated targets (1):
- MIR208A (microRNA 208a): Osteosarcoma, sponge, apoptosis process(+); PMID 31106680
